Organism: Homo sapiens
Source: Harmonizome dataset DGIdb Drug Targets 2026
Set type: drug
Association: protein-drug associations by data aggregation and curation
Measurement: association by data aggregation

Genes (17):
MT-CO1 XRCC1 TSHB GSR CXCR2 BAX MMP2 JUN GSTP1 NOS1 CSF2 RORC HTT ERBB2 TP53 NFE2L2 AR

Gene list: MECHLORETHAMINE HYDROCHLORIDE
Link: https://dgidb.org/results?searchType=drug&searchTerms=MECHLORETHAMINE HYDROCHLORIDE
